AT1G49010 (part 1 of 5)
Arabidopsis thaliana, AGRIS AtRegNet

DAP-seq targets, PMID 27203113 (13412):
2-Cys Prx B, 3BETAHSD/D1, 3BETAHSD/D2, 3xHMG-box1, 3xHMG-box2, 4CL5, 4CL8, 5-FCL, 5PTASE11, 5PTase12, 5PTASE13, A/N-InvA, A/N-InvC, A/N-InvD, AAC1, AACT1, AAE14, AAE15, AAE17, AAE2, AAE5, AAH, AAK6, AAO2, AAP3,
AAP8, AAPT1, AAPT2, AAR3, AAS, AAT1, AATP1, ABA1, ABA3, ABA4, ABAP1, ABCA1, ABCA3, ABCA7, ABCB16, ABCB18, ABCB19, ABCB22, ABCB23, ABCB25, ABCB27, ABCB4, ABCC1, ABCC11, ABCC12,
ABCC14, ABCC2, ABCC3, ABCC6, ABCC7, ABCD2, ABCF1, ABCF2, ABCG1, ABCG11, ABCG17, ABCG19, ABCG21, ABCG25, ABCG30, ABCG38, ABCG39, ABCG40, ABCG41, ABCG42, ABCG43, ABCG7, ABCG8, ABCG9, ABCI11,
ABCI15, ABCI17, ABCI18, ABCI20, ABCI8, ABF1, ABF3, ABF4, ABH1, ABI3, ABIL3, ABIL4, ABO1, ABO3, ABR1, ABS2, ACA.l, ACA1, ACA10, ACA11, ACA2, ACA5, ACA7, ACA8, ACAT2,
ACBP1, ACBP5, ACBP6, ACC1, ACD1, ACD11, ACD6, ACDO1, ACHT1, ACHT4, ACHT5, ACL, ACL5, ACLA-1, ACLA-2, ACLB-1, ACO2, ACO3, ACP4, ACR1, ACR11, ACR3, ACR4, ACR5, ACR7,
ACS, ACS11, ACS2, ACS5, ACS6, ACS8, ACT12, ACT9, ACX1, ACX2, ACX3, ACX4, ACYB-2, ADC1, ADC2, ADF1, ADF2, ADF3, ADF5, ADF9, ADG1, ADL6, ADNT1, ADPG1, ADR1,
ADR1-L3, ADS1, ADT1, ADT4, ADT5, ADT6, AFB2, AFB3, AFB4, AFB5, AFH1, AFH14, AFO, AFP1, AFP2, AFP3, AFR, AGAL2, AGC2-1, AGD11, AGD13, AGD15, AGD4, AGD5, AGD8,
AGD9, AGF2, AGK2, AGL102, AGL104, AGL12, AGL17, AGL18, AGL19, AGL20, AGL21, AGL23, AGL24, AGL30, AGL31, AGL33, AGL34, AGL41, AGL42, AGL44, AGL46, AGL6, AGL62, AGL66, AGL71,
AGL72, AGL78, AGL79, AGL86, AGL87, AGL90, AGL95, AGL99, AGO1, AGO10, AGO2, AGO3, AGO4, AGO6, AGP1, AGP10, AGP13, AGP15, AGP16, AGP18, AGP21, AGP22, AGP25, AGP27, AGP30,
AGP4, AGP9, AGT3, AHBP-1B, AHL1, AHL19, AHL20, AHP1, AHP2, AHP5, AIG1, AIG2, AIG2L, AIL6, AIL7, AILP1, AIM1, AIP3, AIR9, AIRP1, AIRP2, AK-HSDH I, AK-HSDH II, AK-LYS1, AKR2B,
AL1, AL4, AL6, ALA1, ALA2, ALA3, ALAAT2, ALB1, ALB3, ALD1, ALDH10A9, ALDH11A3, ALDH22A1, ALDH2B7, ALDH2C4, ALDH3F1, ALDH3I1, ALDH6B2, ALE2, ALG10, ALG12, ALIS1, ALIS5, ALMT1, ALMT9,
ALP, alpha-ADR, ALPHA-SNAP1, ALPHA-SNAP2, ALPHA-VPE, ALY3, ALY4, AMK2, AMP1, AMR1, AMS, AMSH1, AMT1;2, AMT1;3, AMY3, AN, AN3, ANAC026, ANAC087, ANK, ANL2, ANNAT1, ANNAT7, ANT, ANT1,
ANTR2, ANX2, AO1, AO4, AOAT2, AOC2, AOP1, AOP2, AOP3, AOX1D, AP4.3A, APC10, APC11, APC2, APE2, APG1, APG10, APG12B, APG5, APG8H, APK, APK2B, APK4, APL4, APM1,
APO1, APO2, APR1, APRL5, APRR2, APS1, APS2, APT3, APT4, APX1, APX6, APY1, AQI, AR781, ARA-2, ARA1, ARA4, ARA7, ARABIDILLO-1, ARABIDILLO-2, ARAC5, ARAD1, ARASP, ARC3, ARC6,
ARCK1, ARD3, ARF1, ARF11, ARF12, ARF14, ARF17, ARF1A1C, ARF4, ARFA1D, ARFA1E, ARFB1B, ARFB1C, ARFD1B, ARG1, ARGAH1, ARGAH2, ARI1, ARI10, ARI11, ARI3, ARI4, ARI6, ARI7, ARI8,
ARK2, ARL, ARL1, ARL2, ARLA1B, ARO1, ARO2, ARO4, ARP1, ARP4A, ARP6, ARPC3, ARR11, ARR3, ARR4, ARR6, ARR7, ARR9, ArRABA1h, ARV1, ARV2, AS2, ASA1, ASA2, ASB1,
ASD1, ASD2, ASE1, ASE2, ASG3, ASG5, ASHH3, ASHR2, ASIL1, ASL15, ASL9, ASML2, ASN3, ASP1, ASP3, ASP5, AST91, ASY3, AT-HF, AT-HSFA5, AT-HSFB2B, AT-IE, AT1G01080, AT1G01150, AT1G01170,
AT1G01225, AT1G01230, AT1G01240, AT1G01250, AT1G01260, AT1G01320, AT1G01355, AT1G01440, AT1G01490, AT1G01500, AT1G01640, AT1G01670, AT1G01760, AT1G01920, AT1G02136, AT1G02160, AT1G02228, AT1G02270, AT1G02305, AT1G02350, AT1G02360, AT1G02370, AT1G02380, AT1G02391, AT1G02420,
AT1G02460, AT1G02540, AT1G02570, AT1G02575, AT1G02590, AT1G02620, AT1G02630, AT1G02681, AT1G02740, AT1G02750, AT1G02760, AT1G02870, AT1G02890, AT1G02952, AT1G02960, AT1G02990, AT1G03010, AT1G03020, AT1G03070, AT1G03103, AT1G03106, AT1G03140, AT1G03210, AT1G03220, AT1G03230,
AT1G03270, AT1G03280, AT1G03320, AT1G03340, AT1G03370, AT1G03390, AT1G03440, AT1G03457, AT1G03520, AT1G03560, AT1G03590, AT1G03610, AT1G03620, AT1G03670, AT1G03700, AT1G03710, AT1G03720, AT1G03890, AT1G03910, AT1G03920, AT1G03982, AT1G03990, AT1G04000, AT1G04030, AT1G04090,
AT1G04200, AT1G04280, AT1G04300, AT1G04360, AT1G04380, AT1G04445, AT1G04470, AT1G04480, AT1G04501, AT1G04555, AT1G04625, AT1G04645, AT1G04650, AT1G04670, AT1G04684, AT1G04770, AT1G04778, AT1G04780, AT1G04830, AT1G04850, AT1G04900, AT1G04985, AT1G04990, AT1G05030, AT1G05060,
AT1G05085, AT1G05136, AT1G05140, AT1G05150, AT1G05205, AT1G05270, AT1G05291, AT1G05310, AT1G05320, AT1G05380, AT1G05520, AT1G05575, AT1G05577, AT1G05640, AT1G05650, AT1G05660, AT1G05730, AT1G05770, AT1G05805, AT1G05835, AT1G05910, AT1G05920, AT1G05925, AT1G05950, AT1G05990,
AT1G06060, AT1G06070, AT1G06148, AT1G06200, AT1G06210, AT1G06240, AT1G06265, AT1G06340, AT1G06360, AT1G06370, AT1G06420, AT1G06515, AT1G06560, AT1G06580, AT1G06630, AT1G06650, AT1G06720, AT1G06760, AT1G06790, AT1G06880, AT1G06890, AT1G06900, AT1G06925, AT1G06930, AT1G06980,
AT1G07040, AT1G07120, AT1G07135, AT1G07160, AT1G07190, AT1G07210, AT1G07220, AT1G07270, AT1G07280, AT1G07380, AT1G07440, AT1G07480, AT1G07485, AT1G07520, AT1G07590, AT1G07615, AT1G07650, AT1G07660, AT1G07700, AT1G07750, AT1G07760, AT1G07795, AT1G07820, AT1G07860, AT1G07940,
AT1G07985, AT1G08005, AT1G08125, AT1G08210, AT1G08230, AT1G08270, AT1G08310, AT1G08350, AT1G08360, AT1G08590, AT1G08592, AT1G08610, AT1G08670, AT1G08800, AT1G08890, AT1G08985, AT1G09010, AT1G09060, AT1G09130, AT1G09160, AT1G09170, AT1G09195, AT1G09250, AT1G09310, AT1G09370,
AT1G09390, AT1G09410, AT1G09440, AT1G09460, AT1G09500, AT1G09590, AT1G09620, AT1G09625, AT1G09680, AT1G09690, AT1G09710, AT1G09750, AT1G09800, AT1G09890, AT1G09900, AT1G09910, AT1G10000, AT1G10090, AT1G10150, AT1G10160, AT1G10220, AT1G10280, AT1G10310, AT1G10330, AT1G10380,
AT1G10385, AT1G10390, AT1G10400, AT1G10410, AT1G10455, AT1G10490, AT1G10530, AT1G10585, AT1G10586, AT1G10588, AT1G10610, AT1G10640, AT1G10657, AT1G10660, AT1G10682, AT1G10717, AT1G10730, AT1G10740, AT1G10747, AT1G10750, AT1G10770, AT1G10800, AT1G10820, AT1G10865, AT1G10890,
AT1G10900, AT1G10980, AT1G11060, AT1G11070, AT1G11090, AT1G11125, AT1G11170, AT1G11175, AT1G11200, AT1G11210, AT1G11230, AT1G11270, AT1G11360, AT1G11362, AT1G11370, AT1G11410, AT1G11572, AT1G11660, AT1G11670, AT1G11684, AT1G11700, AT1G11730, AT1G11770, AT1G11860, AT1G11880,
AT1G11915, AT1G11920, AT1G11925, AT1G11930, AT1G11940, AT1G11960, AT1G12000, AT1G12030, AT1G12050, AT1G12070, AT1G12080, AT1G12100, AT1G12120, AT1G12130, AT1G12160, AT1G12170, AT1G12190, AT1G12230, AT1G12290, AT1G12300, AT1G12310, AT1G12320, AT1G12380, AT1G12390, AT1G12423,
AT1G12440, AT1G12450, AT1G12470, AT1G12530, AT1G12570, AT1G12720, AT1G12810, AT1G12830, AT1G12870, AT1G12930, AT1G12938, AT1G12990, AT1G13130, AT1G13190, AT1G13195, AT1G13230, AT1G13240, AT1G13310, AT1G13350, AT1G13370, AT1G13380, AT1G13448, AT1G13520, AT1G13530, AT1G13605,
AT1G13608, AT1G13630, AT1G13635, AT1G13650, AT1G13670, AT1G13680, AT1G13720, AT1G13780, AT1G13830, AT1G13880, AT1G13920, AT1G13940, AT1G13970, AT1G14048, AT1G14090, AT1G14130, AT1G14170, AT1G14205, AT1G14210, AT1G14220, AT1G14230, AT1G14240, AT1G14270, AT1G14315, AT1G14330,
AT1G14340, AT1G14345, AT1G14390, AT1G14430, AT1G14518, AT1G14560, AT1G14570, AT1G14580, AT1G14590, AT1G14600, AT1G14642, AT1G14650, AT1G14686, AT1G14710, AT1G14730, AT1G14755, AT1G14780, AT1G14940, AT1G15010, AT1G15015, AT1G15045, AT1G15060, AT1G15120, AT1G15280, AT1G15290,
AT1G15320, AT1G15470, AT1G15480, AT1G15560, AT1G15590, AT1G15610, AT1G15620, AT1G15640, AT1G15650, AT1G15790, AT1G15800, AT1G15840, AT1G15890, AT1G15930, AT1G16000, AT1G16290, AT1G16310, AT1G16360, AT1G16450, AT1G16520, AT1G16550, AT1G16570, AT1G16600, AT1G16790, AT1G16800,
AT1G16840, AT1G16930, AT1G16940, AT1G17030, AT1G17130, AT1G17145, AT1G17147, AT1G17200, AT1G17255, AT1G17285, AT1G17300, AT1G17345, AT1G17350, AT1G17360, AT1G17410, AT1G17490, AT1G17510, AT1G17520, AT1G17545, AT1G17600, AT1G17615, AT1G17620, AT1G17640, AT1G17665, AT1G17680,
AT1G17744, AT1G17830, AT1G17850, AT1G17930, AT1G17960, AT1G18070, AT1G18090, AT1G18170, AT1G18240, AT1G18382, AT1G18420, AT1G18485, AT1G18550, AT1G18610, AT1G18680, AT1G18700, AT1G18720, AT1G18780, AT1G18810, AT1G18830, AT1G18850, AT1G18950, AT1G18960, AT1G18990, AT1G19000,
AT1G19010, AT1G19040, AT1G19070, AT1G19115, AT1G19160, AT1G19170, AT1G19210, AT1G19230, AT1G19290, AT1G19320, AT1G19330, AT1G19340, AT1G19373, AT1G19394, AT1G19396, AT1G19397, AT1G19420, AT1G19450, AT1G19485, AT1G19530, AT1G19560, AT1G19620, AT1G19690, AT1G19720, AT1G19740,
AT1G19830, AT1G19835, AT1G19860, AT1G19880, AT1G19960, AT1G19980, AT1G20030, AT1G20132, AT1G20135, AT1G20210, AT1G20220, AT1G20250, AT1G20270, AT1G20300, AT1G20380, AT1G20390, AT1G20400, AT1G20410, AT1G20430, AT1G20490, AT1G20500, AT1G20530, AT1G20550, AT1G20600, AT1G20640,
AT1G20657, AT1G20691, AT1G20720, AT1G20735, AT1G20760, AT1G20770, AT1G20790, AT1G20795, AT1G20880, AT1G20890, AT1G20910, AT1G20920, AT1G20925, AT1G20950, AT1G20967, AT1G20970, AT1G21000, AT1G21010, AT1G21020, AT1G21050, AT1G21060, AT1G21070, AT1G21080, AT1G21140, AT1G21150,
AT1G21200, AT1G21220, AT1G21327, AT1G21330, AT1G21370, AT1G21380, AT1G21395, AT1G21475, AT1G21490, AT1G21500, AT1G21520, AT1G21560, AT1G21580, AT1G21590, AT1G21610, AT1G21651, AT1G21670, AT1G21695, AT1G21722, AT1G21730, AT1G21738, AT1G21780, AT1G21830, AT1G21835, AT1G21920,
AT1G21973, AT1G22000, AT1G22010, AT1G22030, AT1G22040, AT1G22060, AT1G22065, AT1G22080, AT1G22100, AT1G22110, AT1G22120, AT1G22160, AT1G22170, AT1G22180, AT1G22190, AT1G22250, AT1G22290, AT1G22330, AT1G22350, AT1G22410, AT1G22420, AT1G22440, AT1G22460, AT1G22480, AT1G22490,
AT1G22550, AT1G22560, AT1G22570, AT1G22580, AT1G22610, AT1G22630, AT1G22660, AT1G22670, AT1G22700, AT1G22720, AT1G22800, AT1G22810, AT1G22860, AT1G23030, AT1G23037, AT1G23050, AT1G23074, AT1G23100, AT1G23149, AT1G23150, AT1G23160, AT1G23200, AT1G23205, AT1G23230, AT1G23240,
AT1G23330, AT1G23350, AT1G23390, AT1G23440, AT1G23520, AT1G23570, AT1G23600, AT1G23670, AT1G23724, AT1G23750, AT1G23880, AT1G23950, AT1G23980, AT1G24060, AT1G24068, AT1G24095, AT1G24110, AT1G24130, AT1G24159, AT1G24200, AT1G24220, AT1G24250, AT1G24256, AT1G24265, AT1G24267,
AT1G24290, AT1G24300, AT1G24330, AT1G24405, AT1G24420, AT1G24430, AT1G24440, AT1G24480, AT1G24530, AT1G24650, AT1G24733, AT1G24938, AT1G24967, AT1G25230, AT1G25240, AT1G25260, AT1G25275, AT1G25300, AT1G25360, AT1G25370, AT1G25390, AT1G25400, AT1G25430, AT1G25480, AT1G25520,
AT1G25550, AT1G25570, AT1G26100, AT1G26130, AT1G26140, AT1G26160, AT1G26170, AT1G26190, AT1G26200, AT1G26208, AT1G26218, AT1G26290, AT1G26330, AT1G26400, AT1G26410, AT1G26450, AT1G26515, AT1G26520, AT1G26540, AT1G26558, AT1G26580, AT1G26590, AT1G26610, AT1G26620, AT1G26680,
AT1G26710, AT1G26740, AT1G26762, AT1G26771, AT1G26773, AT1G26796, AT1G26800, AT1G26815, AT1G26860, AT1G26890, AT1G26916, AT1G26930, AT1G26940, AT1G26950, AT1G27020, AT1G27040, AT1G27050, AT1G27100, AT1G27110, AT1G27120, AT1G27150, AT1G27170, AT1G27180, AT1G27213, AT1G27220,
AT1G27260, AT1G27270, AT1G27285, AT1G27290, AT1G27350, AT1G27410, AT1G27420, AT1G27435, AT1G27565, AT1G27570, AT1G27580, AT1G27660, AT1G27670, AT1G27752, AT1G27890, AT1G27930, AT1G28040, AT1G28070, AT1G28080, AT1G28090, AT1G28100, AT1G28120, AT1G28180, AT1G28190, AT1G28250,
AT1G28260, AT1G28280, AT1G28304, AT1G28307, AT1G28323, AT1G28327, AT1G28350, AT1G28400, AT1G28447, AT1G28580, AT1G28630, AT1G28815, AT1G28840, AT1G28970, AT1G29000, AT1G29010, AT1G29020, AT1G29030, AT1G29041, AT1G29060, AT1G29070, AT1G29080, AT1G29100, AT1G29160, AT1G29220,
AT1G29240, AT1G29250, AT1G29360, AT1G29475, AT1G29480, AT1G29570, AT1G29640, AT1G29650, AT1G29660, AT1G29670, AT1G29715, AT1G29730, AT1G29740, AT1G29770, AT1G29785, AT1G29820, AT1G29840, AT1G29950, AT1G29965, AT1G30016, AT1G30090, AT1G30150, AT1G30180, AT1G30190, AT1G30280,
AT1G30282, AT1G30290, AT1G30310, AT1G30320, AT1G30340, AT1G30350, AT1G30390, AT1G30455, AT1G30470, AT1G30473, AT1G30475, AT1G30540, AT1G30590, AT1G30670, AT1G30690, AT1G30700, AT1G30710, AT1G30720, AT1G30730, AT1G30740, AT1G30755, AT1G30757, AT1G30760, AT1G30780, AT1G30814,
AT1G30820, AT1G30845, AT1G30880, AT1G30910, AT1G30925, AT1G30940, AT1G30945, AT1G30960, AT1G31040, AT1G31050, AT1G31072, AT1G31110, AT1G31130, AT1G31240, AT1G31274, AT1G31300, AT1G31319, AT1G31430, AT1G31530, AT1G31540, AT1G31620, AT1G31660, AT1G31670, AT1G31710, AT1G31730,
AT1G31750, AT1G31760, AT1G31780, AT1G31840, AT1G31850, AT1G31900, AT1G31910, AT1G31935, AT1G31950, AT1G31960, AT1G31990, AT1G32030, AT1G32040, AT1G32090, AT1G32160, AT1G32172, AT1G32190, AT1G32250, AT1G32280, AT1G32290, AT1G32337, AT1G32360, AT1G32375, AT1G32385, AT1G32460,
AT1G32580, AT1G32610, AT1G32650, AT1G32660, AT1G32670, AT1G32700, AT1G32710, AT1G32740, AT1G32860, AT1G32880, AT1G32920, AT1G32930, AT1G32970, AT1G32975, AT1G33050, AT1G33055, AT1G33080, AT1G33100, AT1G33102, AT1G33120, AT1G33130, AT1G33200, AT1G33250, AT1G33260, AT1G33270,
AT1G33320, AT1G33360, AT1G33420, AT1G33475, AT1G33510, AT1G33600, AT1G33607, AT1G33610, AT1G33660, AT1G33670, AT1G33680, AT1G33700, AT1G33709, AT1G33750, AT1G33760, AT1G33770, AT1G33780, AT1G33785, AT1G33813, AT1G33817, AT1G33850, AT1G33870, AT1G33890, AT1G33910, AT1G33930,
AT1G33950, AT1G33970, AT1G34010, AT1G34030, AT1G34040, AT1G34041, AT1G34047, AT1G34070, AT1G34080, AT1G34097, AT1G34100, AT1G34110, AT1G34150, AT1G34160, AT1G34200, AT1G34220, AT1G34240, AT1G34300, AT1G34315, AT1G34320, AT1G34330, AT1G34380, AT1G34418, AT1G34480, AT1G34500,
AT1G34510, AT1G34545, AT1G34560, AT1G34575, AT1G34580, AT1G34590, AT1G34630, AT1G34640, AT1G34680, AT1G34750, AT1G34904, AT1G35050, AT1G35080, AT1G35110, AT1G35143, AT1G35146, AT1G35150, AT1G35180, AT1G35181, AT1G35186, AT1G35190, AT1G35210, AT1G35220, AT1G35242, AT1G35330,
AT1G35340, AT1G35370, AT1G35375, AT1G35400, AT1G35420, AT1G35430, AT1G35465, AT1G35490, AT1G35510, AT1G35535, AT1G35537, AT1G35560, AT1G35570, AT1G35590, AT1G35610, AT1G35612, AT1G35614, AT1G35640, AT1G35660, AT1G35663, AT1G35690, AT1G35710, AT1G35735, AT1G35740, AT1G35760,
AT1G35770, AT1G35790, AT1G35820, AT1G35830, AT1G35870, AT1G35880, AT1G35890, AT1G35900, AT1G35930, AT1G35940, AT1G35960, AT1G35970, AT1G35980, AT1G35990, AT1G35995, AT1G36010, AT1G36020, AT1G36030, AT1G36060, AT1G36070, AT1G36078, AT1G36095, AT1G36110, AT1G36140, AT1G36185,
AT1G36190, AT1G36200, AT1G36210, AT1G36220, AT1G36225, AT1G36230, AT1G36250, AT1G36280, AT1G36290, AT1G36300, AT1G36305, AT1G36320, AT1G36330, AT1G36380, AT1G36390, AT1G36406, AT1G36440, AT1G36441, AT1G36450, AT1G36480, AT1G36490, AT1G36510, AT1G36520, AT1G36560, AT1G36570,
AT1G36580, AT1G36620, AT1G36622, AT1G36630, AT1G36670, AT1G36675, AT1G36690, AT1G36700, AT1G36710, AT1G36720, AT1G36730, AT1G36732, AT1G36750, AT1G36880, AT1G36922, AT1G36925, AT1G36927, AT1G36936, AT1G36942, AT1G36950, AT1G36960, AT1G36970, AT1G36980, AT1G36992, AT1G37020,
AT1G37030, AT1G37035, AT1G37037, AT1G37038, AT1G37045, AT1G37050, AT1G37057, AT1G37070, AT1G37090, AT1G37100, AT1G37120, AT1G37180, AT1G37405, AT1G37669, AT1G37867, AT1G37933, AT1G37999, AT1G38140, AT1G38185, AT1G38423, AT1G38430, AT1G38710, AT1G39511, AT1G40083, AT1G40091,
AT1G40099, AT1G40390, AT1G40470, AT1G41720, AT1G41726, AT1G41750, AT1G41755, AT1G41770, AT1G41775, AT1G41790, AT1G41835, AT1G41840, AT1G41850, AT1G41855, AT1G41860, AT1G41870, AT1G41920, AT1G42003, AT1G42045, AT1G42050, AT1G42170, AT1G42180, AT1G42300, AT1G42310, AT1G42350,
AT1G42377, AT1G42380, AT1G42410, AT1G42420, AT1G42430, AT1G42440, AT1G42450, AT1G42460, AT1G42490, AT1G42500, AT1G42515, AT1G42530, AT1G42580, AT1G42602, AT1G42610, AT1G42635, AT1G42698, AT1G42700, AT1G42703, AT1G42705, AT1G42727, AT1G42740, AT1G42816, AT1G42852, AT1G42924,
AT1G42960, AT1G42980, AT1G43005, AT1G43020, AT1G43030, AT1G43040, AT1G43070, AT1G43150, AT1G43171, AT1G43230, AT1G43270, AT1G43280, AT1G43320, AT1G43330, AT1G43387, AT1G43415, AT1G43502, AT1G43575, AT1G43590, AT1G43624, AT1G43630, AT1G43660, AT1G43665, AT1G43666, AT1G43667,
AT1G43680, AT1G43690, AT1G43722, AT1G43724, AT1G43730, AT1G43745, AT1G43760, AT1G43766, AT1G43770, AT1G43777, AT1G43781, AT1G43810, AT1G43820, AT1G43835, AT1G43845, AT1G43860, AT1G43886, AT1G43940, AT1G43980, AT1G43997, AT1G44020, AT1G44040, AT1G44045, AT1G44050, AT1G44060,
AT1G44075, AT1G44080, AT1G44094, AT1G44130, AT1G44160, AT1G44180, AT1G44191, AT1G44478, AT1G44510, AT1G44641, AT1G44760, AT1G44790, AT1G44810, AT1G44830, AT1G44880, AT1G44890, AT1G44920, AT1G45000, AT1G45010, AT1G45015, AT1G45020, AT1G45030, AT1G45120, AT1G45140, AT1G45160,
AT1G45163, AT1G45234, AT1G45236, AT1G45238, AT1G45246, AT1G46120, AT1G46192, AT1G46336, AT1G47300, AT1G47317, AT1G47320, AT1G47360, AT1G47370, AT1G47380, AT1G47390, AT1G47395, AT1G47410, AT1G47450, AT1G47465, AT1G47495, AT1G47520, AT1G47530, AT1G47570, AT1G47578, AT1G47595,
AT1G47610, AT1G47650, AT1G47660, AT1G47680, AT1G47730, AT1G47740, AT1G47765, AT1G47810, AT1G47860, AT1G47900, AT1G47910, AT1G47920, AT1G47940, AT1G47946, AT1G47970, AT1G47980, AT1G48010, AT1G48040, AT1G48080, AT1G48090, AT1G48095, AT1G48170, AT1G48180, AT1G48210, AT1G48220,
AT1G48230, AT1G48280, AT1G48290, AT1G48330, AT1G48340, AT1G48390, AT1G48400, AT1G48460, AT1G48490, AT1G48570, AT1G48598, AT1G48610, AT1G48640, AT1G48650, AT1G48745, AT1G48750, AT1G48780, AT1G48820, AT1G48840, AT1G48870, AT1G48890, AT1G48950, AT1G48970, AT1G48990, AT1G49000,
AT1G49010, AT1G49032, AT1G49060, AT1G49170, AT1G49200, AT1G49210, AT1G49220, AT1G49250, AT1G49260, AT1G49280, AT1G49290, AT1G49310, AT1G49350, AT1G49370, AT1G49380, AT1G49390, AT1G49405, AT1G49440, AT1G49460, AT1G49475, AT1G49500, AT1G49520, AT1G49570, AT1G49650, AT1G49730,
AT1G49790, AT1G49800, AT1G49900, AT1G49920, AT1G49930, AT1G49975, AT1G49980, AT1G49990, AT1G50000, AT1G50020, AT1G50040, AT1G50050, AT1G50140, AT1G50160, AT1G50190, AT1G50290, AT1G50325, AT1G50380, AT1G50400, AT1G50410, AT1G50470, AT1G50530, AT1G50570, AT1G50620, AT1G50630,
AT1G50650, AT1G50659, AT1G50670, AT1G50690, AT1G50732, AT1G50820, AT1G50880, AT1G50920, AT1G50930, AT1G50950, AT1G50970, AT1G51000, AT1G51040, AT1G51080, AT1G51120, AT1G51130, AT1G51172, AT1G51175, AT1G51230, AT1G51250, AT1G51290, AT1G51320, AT1G51330, AT1G51350, AT1G51370,
AT1G51400, AT1G51430, AT1G51480, AT1G51560, AT1G51570, AT1G51610, AT1G51730, AT1G51805, AT1G51810, AT1G51820, AT1G51840, AT1G51860, AT1G51870, AT1G51900, AT1G51910, AT1G51930, AT1G51970, AT1G52050, AT1G52070, AT1G52085, AT1G52090, AT1G52100, AT1G52130, AT1G52140, AT1G52155,
AT1G52190, AT1G52191, AT1G52210, AT1G52220, AT1G52270, AT1G52320, AT1G52325, AT1G52342, AT1G52380, AT1G52565, AT1G52600, AT1G52610, AT1G52620, AT1G52695, AT1G52696, AT1G52700, AT1G52710, AT1G52720, AT1G52750, AT1G52780, AT1G52810, AT1G52820, AT1G52860, AT1G52990, AT1G53010,
AT1G53025, AT1G53100, AT1G53110, AT1G53163, AT1G53180, AT1G53190, AT1G53200, AT1G53210, AT1G53220, AT1G53233, AT1G53250, AT1G53330, AT1G53400, AT1G53410, AT1G53420, AT1G53430, AT1G53440, AT1G53450, AT1G53460, AT1G53543, AT1G53550, AT1G53560, AT1G53610, AT1G53760, AT1G53770,
AT1G53780, AT1G53800, AT1G53801, AT1G53860, AT1G53980, AT1G54010, AT1G54035, AT1G54050, AT1G54095, AT1G54220, AT1G54240, AT1G54260, AT1G54280, AT1G54355, AT1G54380, AT1G54410, AT1G54430, AT1G54440, AT1G54450, AT1G54460, AT1G54500, AT1G54550, AT1G54590, AT1G54700, AT1G54730,
AT1G54740, AT1G54750, AT1G54790, AT1G54840, AT1G54860, AT1G54905, AT1G54950, AT1G54955, AT1G55030, AT1G55045, AT1G55070, AT1G55152, AT1G55160, AT1G55175, AT1G55220, AT1G55260, AT1G55340, AT1G55360, AT1G55365, AT1G55390, AT1G55410, AT1G55470, AT1G55550, AT1G55604, AT1G55650,
AT1G55680, AT1G55690, AT1G55700, AT1G55820, AT1G55880, AT1G55950, AT1G55964, AT1G56020, AT1G56045, AT1G56050, AT1G56080, AT1G56085, AT1G56100, AT1G56145, AT1G56150, AT1G56190, AT1G56210, AT1G56220, AT1G56230, AT1G56233, AT1G56270, AT1G56300, AT1G56310, AT1G56380, AT1G56390,
AT1G56400, AT1G56418, AT1G56423, AT1G56470, AT1G56480, AT1G56500, AT1G56520, AT1G56530, AT1G56610, AT1G56620, AT1G56630, AT1G56675, AT1G56710, AT1G57550, AT1G57600, AT1G57610, AT1G57670, AT1G57710, AT1G57720, AT1G57760, AT1G57775, AT1G57780, AT1G57850, AT1G57906, AT1G58025,
AT1G58040, AT1G58050, AT1G58055, AT1G58110, AT1G58130, AT1G58230, AT1G58245, AT1G58265, AT1G58310, AT1G58320, AT1G58390, AT1G58410, AT1G58460, AT1G58561, AT1G58590, AT1G58643, AT1G59535, AT1G59690, AT1G59725, AT1G59740, AT1G59800, AT1G59880, AT1G59885, AT1G59920, AT1G59970,
AT1G60000, AT1G60010, AT1G60060, AT1G60070, AT1G60075, AT1G60150, AT1G60310, AT1G60320, AT1G60340, AT1G60380, AT1G60400, AT1G60410, AT1G60480, AT1G60570, AT1G60590, AT1G60670, AT1G60700, AT1G60750, AT1G60890, AT1G60900, AT1G60913, AT1G61000, AT1G61060, AT1G61080, AT1G61090,
AT1G61097, AT1G61150, AT1G61160, AT1G61165, AT1G61240, AT1G61255, AT1G61260, AT1G61300, AT1G61320, AT1G61350, AT1G61360, AT1G61370, AT1G61470, AT1G61575, AT1G61590, AT1G61660, AT1G61667, AT1G61700, AT1G61740, AT1G61750, AT1G61760, AT1G61770, AT1G61790, AT1G61795, AT1G61840,
AT1G61850, AT1G61860, AT1G61900, AT1G61920, AT1G61930, AT1G61990, AT1G62020, AT1G62030, AT1G62090, AT1G62095, AT1G62130, AT1G62181, AT1G62220, AT1G62270, AT1G62290, AT1G62301, AT1G62305, AT1G62310, AT1G62320, AT1G62370, AT1G62410, AT1G62421, AT1G62422, AT1G62480, AT1G62510,
AT1G62520, AT1G62530, AT1G62550, AT1G62600, AT1G62650, AT1G62680, AT1G62760, AT1G62770, AT1G62780, AT1G62835, AT1G62850, AT1G62860, AT1G62863, AT1G62870, AT1G62935, AT1G62981, AT1G63010, AT1G63040, AT1G63060, AT1G63105, AT1G63140, AT1G63210, AT1G63290, AT1G63295, AT1G63300,
AT1G63310, AT1G63340, AT1G63350, AT1G63420, AT1G63430, AT1G63480, AT1G63530, AT1G63540, AT1G63550, AT1G63560, AT1G63580, AT1G63590, AT1G63600, AT1G63610, AT1G63640, AT1G63660, AT1G63740, AT1G63770, AT1G63790, AT1G63820, AT1G63835, AT1G63840, AT1G63850, AT1G63855, AT1G63870,
AT1G63880, AT1G63980, AT1G64035, AT1G64065, AT1G64100, AT1G64107, AT1G64185, AT1G64190, AT1G64195, AT1G64250, AT1G64260, AT1G64290, AT1G64295, AT1G64330, AT1G64340, AT1G64355, AT1G64360, AT1G64380, AT1G64385, AT1G64405, AT1G64430, AT1G64490, AT1G64540, AT1G64561, AT1G64563,
AT1G64580, AT1G64590, AT1G64600, AT1G64610, AT1G64625, AT1G64628, AT1G64650, AT1G64840, AT1G64870, AT1G64880, AT1G65010, AT1G65050, AT1G65090, AT1G65110, AT1G65120, AT1G65130, AT1G65160, AT1G65170, AT1G65200, AT1G65230, AT1G65240, AT1G65270, AT1G65280, AT1G65342, AT1G65385,
AT1G65481, AT1G65485, AT1G65570, AT1G65585, AT1G65690, AT1G65760, AT1G65780, AT1G65820, AT1G65845, AT1G65875, AT1G65920, AT1G65985, AT1G66000, AT1G66060, AT1G66130, AT1G66173, AT1G66210, AT1G66220, AT1G66235, AT1G66245, AT1G66260, AT1G66290, AT1G66300, AT1G66310, AT1G66320,
AT1G66345, AT1G66360, AT1G66440, AT1G66450, AT1G66460, AT1G66475, AT1G66500, AT1G66510, AT1G66540, AT1G66610, AT1G66650, AT1G66710, AT1G66720, AT1G66790, AT1G66900, AT1G66910, AT1G67000, AT1G67020, AT1G67035, AT1G67060, AT1G67120, AT1G67130, AT1G67180, AT1G67190, AT1G67240,
AT1G67270, AT1G67280, AT1G67300, AT1G67310, AT1G67328, AT1G67340, AT1G67410, AT1G67420, AT1G67430, AT1G67450, AT1G67455, AT1G67460, AT1G67480, AT1G67510, AT1G67530, AT1G67570, AT1G67580, AT1G67590, AT1G67690, AT1G67700, AT1G67750, AT1G67785, AT1G67790, AT1G67792, AT1G67800,
AT1G67850, AT1G67855, AT1G67856, AT1G67865, AT1G67875, AT1G67900, AT1G67910, AT1G67920, AT1G67930, AT1G68040, AT1G68110, AT1G68140, AT1G68160, AT1G68180, AT1G68185, AT1G68220, AT1G68230, AT1G68250, AT1G68260, AT1G68330, AT1G68340, AT1G68360, AT1G68380, AT1G68400, AT1G68410,
AT1G68440, AT1G68490, AT1G68500, AT1G68526, AT1G68568, AT1G68570, AT1G68580, AT1G68585, AT1G68660, AT1G68670, AT1G68700, AT1G68710, AT1G68780, AT1G68810, AT1G68935, AT1G68950, AT1G68970, AT1G69020, AT1G69070, AT1G69090, AT1G69110, AT1G69130, AT1G69150, AT1G69160, AT1G69170,
AT1G69360, AT1G69450, AT1G69480, AT1G69485, AT1G69510, AT1G69526, AT1G69570, AT1G69572, AT1G69610, AT1G69630, AT1G69680, AT1G69790, AT1G69800, AT1G69860, AT1G69910, AT1G69980, AT1G69981, AT1G70000, AT1G70010, AT1G70030, AT1G70100, AT1G70130, AT1G70160, AT1G70180, AT1G70190,
AT1G70200, AT1G70220, AT1G70400, AT1G70420, AT1G70430, AT1G70500, AT1G70505, AT1G70518, AT1G70550, AT1G70590, AT1G70630, AT1G70640, AT1G70680, AT1G70770, AT1G70780, AT1G70782, AT1G70790, AT1G70820, AT1G70885, AT1G70960, AT1G70990, AT1G71000, AT1G71070, AT1G71090, AT1G71110,
AT1G71150, AT1G71180, AT1G71200, AT1G71250, AT1G71280, AT1G71350, AT1G71360, AT1G71410, AT1G71680, AT1G71695, AT1G71710, AT1G71840, AT1G71850, AT1G71865, AT1G71870, AT1G71900, AT1G71940, AT1G71950, AT1G71970, AT1G71980, AT1G72060, AT1G72070, AT1G72160, AT1G72200, AT1G72220,
AT1G72270, AT1G72290, AT1G72350, AT1G72390, AT1G72410, AT1G72430, AT1G72540, AT1G72550, AT1G72580, AT1G72620, AT1G72640, AT1G72645, AT1G72660, AT1G72760, AT1G72780, AT1G72820, AT1G72890, AT1G72940, AT1G73040, AT1G73110, AT1G73170, AT1G73200, AT1G73210, AT1G73390, AT1G73440,
AT1G73480, AT1G73510, AT1G73570, AT1G73610, AT1G73660, AT1G73710, AT1G73770, AT1G73810, AT1G74010, AT1G74070, AT1G74150, AT1G74240, AT1G74300, AT1G74320, AT1G74330, AT1G74458, AT1G74470, AT1G74490, AT1G74510, AT1G74545, AT1G74770, AT1G74820, AT1G74830, AT1G75090, AT1G75140,
AT1G75160, AT1G75180, AT1G75190, AT1G75230, AT1G75260, AT1G75261, AT1G75360, AT1G75370, AT1G75400, AT1G75460, AT1G75490, AT1G75510, AT1G75530, AT1G75550, AT1G75590, AT1G75600, AT1G75620, AT1G75710, AT1G75810, AT1G75960, AT1G75970, AT1G76050, AT1G76110, AT1G76140, AT1G76170,
AT1G76185, AT1G76200, AT1G76230, AT1G76250, AT1G76280, AT1G76350, AT1G76360, AT1G76380, AT1G76400, AT1G76405, AT1G76530, AT1G76580, AT1G76590, AT1G76600, AT1G76620, AT1G76700, AT1G76720, AT1G76728, AT1G76740, AT1G76770, AT1G76800, AT1G76810, AT1G76820, AT1G76870, AT1G76878,
AT1G76880, AT1G76892, AT1G76910, AT1G76940, AT1G76954, AT1G76955, AT1G76970, AT1G76980, AT1G77020, AT1G77040, AT1G77060, AT1G77093, AT1G77145, AT1G77220, AT1G77230, AT1G77260, AT1G77270, AT1G77290, AT1G77330, AT1G77500, AT1G77525, AT1G77640, AT1G77650, AT1G77655, AT1G77660
